# LINC02609

Organism: Homo sapiens
Source: Enrichr library lncHUB lncRNA Co-Expression
Set type: genes whose expression correlates most with the named gene across public RNA-seq samples
Resource: https://amp.pharm.mssm.edu/lnchub/

Genes (100):
A1BG, ADH1A, ADH6, AGMO, AGXT, AKR1C4, ALB, AMBP, ANG, ANGPTL3, ANGPTL6, APCS, APOA5, APOC1, APOC2, APOC3, APOC4, APOC4-APOC2, APOH, ASGR1, ASGR2, ASPDH, ATOX1, C17orf100, C1orf53,
C4BPB, C8A, C8B, C8G, CA5A, CCL16, CDO1, CFHR2, CPB2, CPN1, CPN2, CYP27A1, CYP8B1, DCXR, DDT, DDTL, F10, F12, F2, F7, FAH, FAHD2A, FTCD, FUOM, GALK1,
GALT, GAMT, GCDH, GCKR, HAAO, HAGH, HAO1, HJV, HPR, HPX, HSPB9, IL27, ITIH1, ITIH4, KLKB1, LEAP2, LECT2, MASP2, MAT1A, MST1, NPB, NR1I3, PCYT2, PIPOX, PLA2G12B,
PON1, PRADC1, PROC, PXMP2, RBP4, RGN, RTP3, SARDH, SAT2, SERPINA10, SERPINA4, SERPINC1, SERPIND1, SERPINF2, SLC13A5, SLC27A5, SLC38A3, SMLR1, ST20-MTHFS, TACO1, TFR2, THPO, TMEM120A, UROD, VKORC1
